Papiine alphaherpesvirus 2 DNA replication origin-binding helicase (gene: UL9)
Homo sapiens, Enrichr library Virus-Host PPI P-HIPSTer 2020

Set type: human proteins that interact, or are predicted to interact, with a virus or viral protein
Resource: http://phipster.org/

Genes (97):
- ABCA7 (ATP binding cassette subfamily A member 7)
- ABCB10 (ATP binding cassette subfamily B member 10)
- ABCB11 (ATP binding cassette subfamily B member 11)
- ABCB4 (ATP binding cassette subfamily B member 4)
- ABCB5 (ATP binding cassette subfamily B member 5)
- ABCB6 (ATP binding cassette subfamily B member 6 (LAN blood group))
- ABCB8 (ATP binding cassette subfamily B member 8)
- ABCB9 (ATP binding cassette subfamily B member 9)
- ABCC1 (ATP binding cassette subfamily C member 1 (ABCC1 blood group))
- ABCC10 (ATP binding cassette subfamily C member 10)
- ABCC11 (ATP binding cassette subfamily C member 11)
- ABCC12 (ATP binding cassette subfamily C member 12)
- ABCC2 (ATP binding cassette subfamily C member 2)
- ABCC3 (ATP binding cassette subfamily C member 3)
- ABCC4 (ATP binding cassette subfamily C member 4 (PEL blood group))
- ABCC5 (ATP binding cassette subfamily C member 5)
- ABCC6 (ATP binding cassette subfamily C member 6)
- ABCC8 (ATP binding cassette subfamily C member 8)
- ABCC9 (ATP binding cassette subfamily C member 9)
- ABCD2 (ATP binding cassette subfamily D member 2)
- ABCF1 (ATP binding cassette subfamily F member 1)
- ABCG8 (ATP binding cassette subfamily G member 8)
- AHCY (adenosylhomocysteinase)
- ARRB2 (arrestin beta 2)
- ATM (ATM serine/threonine kinase)
- ATP5F1A (ATP synthase F1 subunit alpha)
- BRCA1 (BRCA1 DNA repair associated)
- CDK2 (cyclin dependent kinase 2)
- CFTR (CF transmembrane conductance regulator)
- CLPP (caseinolytic mitochondrial matrix peptidase proteolytic subunit)
- CSNK2A1 (casein kinase 2 alpha 1)
- DDX10 (DEAD-box helicase 10)
- DDX18 (DEAD-box helicase 18)
- DDX23 (DEAD-box helicase 23)
- DDX25 (DEAD-box helicase 25)
- DDX3X (DEAD-box helicase 3 X-linked)
- DDX4 (DEAD-box helicase 4)
- DDX41 (DEAD-box helicase 41)
- DDX42 (DEAD-box helicase 42)
- DDX47 (DEAD-box helicase 47)
- DDX49 (DEAD-box helicase 49)
- DDX5 (DEAD-box helicase 5)
- DDX55 (DEAD-box helicase 55)
- DDX56 (DEAD-box helicase 56)
- DDX59 (DEAD-box helicase 59)
- DDX6 (DEAD-box helicase 6)
- DHX15 (DEAH-box helicase 15)
- DNAL4 (dynein axonemal light chain 4)
- DYNLL1 (dynein light chain LC8-type 1)
- DYNLL2 (dynein light chain LC8-type 2)
- EIF4A1 (eukaryotic translation initiation factor 4A1)
- EIF4A3 (eukaryotic translation initiation factor 4A3)
- EIF4G3 (eukaryotic translation initiation factor 4 gamma 3)
- ELAVL1 (ELAV like RNA binding protein 1)
- EP300 (EP300 lysine acetyltransferase)
- ESR1 (estrogen receptor 1)
- EZR (ezrin)
- FANCM (FA complementation group M)
- FN1 (fibronectin 1)
- GRB2 (growth factor receptor bound protein 2)
- HDAC1 (histone deacetylase 1)
- HSPA5 (heat shock protein family A (Hsp70) member 5)
- HSPA8 (heat shock protein family A (Hsp70) member 8)
- MAGOH (mago homolog, exon junction complex subunit)
- MAGOHB (mago homolog B, exon junction complex subunit)
- MDM2 (MDM2 proto-oncogene)
- MSH2 (mutS homolog 2)
- MSN (moesin)
- MX2 (MX dynamin like GTPase 2)
- NUP214 (nucleoporin 214)
- OPA1 (OPA1 mitochondrial dynamin like GTPase)
- PAICS (phosphoribosylaminoimidazole carboxylase and phosphoribosylaminoimidazolesuccinocarboxamide synthase)
- PKM (pyruvate kinase M1/2)
- PTK2 (protein tyrosine kinase 2)
- PTK2B (protein tyrosine kinase 2 beta)
- RAD23B (RAD23 nucleotide excision repair protein B)
- RECQL5 (RecQ like helicase 5)
- SFN (stratifin)
- SIRT1 (sirtuin 1)
- SRC (SRC proto-oncogene, non-receptor tyrosine kinase)
- STAT1 (signal transducer and activator of transcription 1)
- STAT3 (signal transducer and activator of transcription 3)
- SUMO1 (small ubiquitin like modifier 1)
- SUMO2 (small ubiquitin like modifier 2)
- TAP1 (transporter 1, ATP binding cassette subfamily B member)
- TAP2 (transporter 2, ATP binding cassette subfamily B member)
- TARS1 (threonyl-tRNA synthetase 1)
- TK1 (thymidine kinase 1)
- UBC (ubiquitin C)
- UBD (ubiquitin like modifier D)
- VCP (valosin containing protein)
- YWHAB (tyrosine 3-monooxygenase/tryptophan 5-monooxygenase activation protein beta)
- YWHAE (tyrosine 3-monooxygenase/tryptophan 5-monooxygenase activation protein epsilon)
- YWHAG (tyrosine 3-monooxygenase/tryptophan 5-monooxygenase activation protein gamma)
- YWHAH (tyrosine 3-monooxygenase/tryptophan 5-monooxygenase activation protein eta)
- YWHAQ (tyrosine 3-monooxygenase/tryptophan 5-monooxygenase activation protein theta)
- YWHAZ (tyrosine 3-monooxygenase/tryptophan 5-monooxygenase activation protein zeta)
